Organism: Mus musculus
Source: miEAA, miRTarBase mature

microRNAs (4):
mmu-let-7c-5p mmu-miR-30e-5p mmu-miR-181a-5p mmu-miR-9-5p

microRNA set: Mycn
